GO term: mitotic spindle pole body
Species: Saccharomyces cerevisiae S288C
Database: Gene Ontology annotations
Description: The microtubule organizing center that forms as part of the mitotic cell cycle; functionally homologous to the animal cell centrosome.
Identifier: GO:0044732
Parent terms: is a spindle pole body
Child terms with annotated genes: central plaque of mitotic spindle pole body (1); outer plaque of mitotic spindle pole body (3); old mitotic spindle pole body (2); new mitotic spindle pole body (1)
Aspect: cellular component
Evidence codes: IBA biological aspect of ancestor; IDA direct assay

Genes annotated directly (5):
- KAR3 (Kar3p): is active in, IDA PMID:16533946
- CDC5 (polo kinase CDC5): located in, IDA PMID:32553169
- CDC14 (phosphoprotein phosphatase CDC14): located in, IDA (existence starts and ends during mitotic anaphase B) PMID:36259662
- MOB1 (Mob1p): located in, IDA (existence overlaps mitotic anaphase) PMID:11564880
- HYM1 (Hym1p): part of, IDA PMID:16325501

Genes annotated directly: is active in, IBA (10):
- ESP1 (separase)
- SPC97 (gamma-tubulin-complex subunit SPC97)
- ASK1 (Ask1p)
- BFA1 (Bfa1p)
- KIN3 (serine/threonine protein kinase KIN3)
- CDC31 (centrin)
- DAM1 (Dam1p)
- DAD2 (Dad2p)
- BUB2 (Bub2p)
- DAD1 (Dad1p)

Further genes annotated to more specific terms (5):
NUD1, ATG11, CNM67, SPC29, SPC72
